Organism: Homo sapiens
Source: Harmonizome dataset GO Biological Process Annotations 2015
Set type: biological process

Genes (31):
MTRR PIPOX FPGS DHFR GART MTHFR MTHFD1L ALDH1L1 MTHFD1 GCH1 SHMT1 SPR DHFR2 ALDH1L2 QDPR PCBD1 FOLH1 FOLR1 SLC25A32 MTHFD2L PTS NIF3L1 MTHFD2 SLC46A1 SHMT2
FTCD ATIC MTR TYMS SLC19A1 PCBD2

Gene list: pteridine-containing compound metabolic process
The chemical reactions and pathways involving any compound containing pteridine (pyrazino(2,3-dipyrimidine)), e.g. pteroic acid, xanthopterin and folic acid. (Gene Ontology, GO_0042558)
Link: http://amigo.geneontology.org/amigo/term/GO:0042558
